Organism: Mus musculus
Source: miEAA, miRTarBase mature

microRNAs (5):
mmu-miR-324-3p, mmu-miR-340-5p, mmu-miR-149-5p, mmu-miR-19b-3p, mmu-miR-301b-3p

microRNA set: Ywhab
